Gene list: Carotid Disease
Species: Homo sapiens
Database: Harmonizome dataset DisGeNET Gene-Disease Associations
Link: https://www.disgenet.org/browser/0/1/0/C0741975
Set type: disease
Association: gene-disease associations curated from genetic association studies
Measurement: genetic association by data aggregation from genome-wide association and other genetic association studies

Genes (7):
- HP (haptoglobin)
- IL1RN (interleukin 1 receptor antagonist)
- IL6 (interleukin 6)
- MMP3 (matrix metallopeptidase 3)
- PRNP (prion protein (Kanno blood group))
- SEMA6A (semaphorin 6A)
- SMUG1 (single-strand-selective monofunctional uracil-DNA glycosylase 1)
